Organism: Mus musculus
Source: CellMarker 2.0
Tissue: Dermal microvasculature
Condition: normal

Marker genes (1):
- Pecam1 (platelet/endothelial cell adhesion molecule 1): experiment (PMID 30401632)

Cell type: Endothelial cell, Dermal microvasculature
Cell Ontology: CL:0000115
Papers: Mechanosensitive TRPV4 channels stabilize VE-cadherin junctions to regulate tumor vascular integrity and metastasis. Cancer letters 2019 (PMID 30401632)
